Organism: Mus musculus
Source: Alliance of Genome Resources disease annotations
Evidence codes: IEA electronic annotation; TAS traceable author statement

Associated genes (1):
- Kcnj1 (potassium inwardly-rectifying channel, subfamily J, member 1): implicated, TAS (Kcnj1<tm1Ges>) PMID:12122007 | implicated via orthology, IEA based on KCNJ1 (Hsa)

Disease: Bartter disease type 2
A Bartter disease that has material basis in homozygous or compound heterozygous mutation in the potassium channel ROMK gene (KCNJ1) on chromosome 11q24.
Identifier: DOID:0110143
Synonyms: BARTS2; Bartter syndrome type 2; Bartter syndrome type 2 antenatal; Hyperprostaglandin E syndrome 2; HYPOKALEMIC ALKALOSIS WITH HYPERCALCIURIA 2, ANTENATAL; KCNJ1-RELATED CONDITION
Parent terms: is a Bartter disease
